Pathway: clathrin-dependent synaptic vesicle endocytosis
Species: Homo sapiens
Database: Rat Genome Database Pathway Ontology annotations
Description: Clathrin-dependent endocytosis is a major route for synaptic vesicle endocytosis.
Identifier: PW:0002432
Parent terms: is a synaptic vesicle endocytosis pathway
Child terms with annotated genes: altered clathrin-dependent synaptic vesicle endocytosis (2)
Evidence codes: TAS traceable author statement

Genes annotated directly (22):
- SH3GL1 (SH3 domain containing GRB2 like 1, endophilin A2): TAS PMID:22763746
- DNAJC6 (DnaJ heat shock protein family (Hsp40) member C6): TAS PMID:22763746
- AP2A1 (adaptor related protein complex 2 subunit alpha 1): TAS PMID:22763746
- ITSN1 (intersectin 1): TAS PMID:22763746
- SH3GL3 (SH3 domain containing GRB2 like 3, endophilin A3): TAS PMID:22763746
- DNM1 (dynamin 1): TAS PMID:22763746
- SYNJ1 (synaptojanin 1): TAS PMID:22763746
- SH3GL2 (SH3 domain containing GRB2 like 2, endophilin A1): TAS PMID:22763746
- DNMBP (dynamin binding protein): TAS PMID:22763746
- CLTC (clathrin heavy chain): TAS PMID:22763746
- EPS15 (epidermal growth factor receptor pathway substrate 15): TAS PMID:22763746
- AP2M1 (adaptor related protein complex 2 subunit mu 1): TAS PMID:22763746
- AP2A2 (adaptor related protein complex 2 subunit alpha 2): TAS PMID:22763746
- EPN1 (epsin 1): TAS PMID:22763746
- PIP5K1C (phosphatidylinositol-4-phosphate 5-kinase type 1 gamma): TAS PMID:22763746
- SNAP91 (synaptosome associated protein 91): TAS PMID:22763746
- DNM3 (dynamin 3): TAS PMID:22763746
- HSPA8 (heat shock protein family A (Hsp70) member 8): TAS PMID:22763746
- AP2B1 (adaptor related protein complex 2 subunit beta 1): TAS PMID:22763746
- AP2S1 (adaptor related protein complex 2 subunit sigma 1): TAS PMID:22763746
- CLTA (clathrin light chain A): TAS PMID:22763746
- CLTB (clathrin light chain B): TAS PMID:22763746
